Organism: Danio rerio
Source: ZFIN single-gene phenotypes, by affected structure or process
Aspect: biological process

Genes whose perturbation gives this phenotype (1):
- sp7 (Sp7 transcription factor): (disrupted) sp7<hu2790/hu2790>; zf259Tg ZDB-PUB-180208-3

Phenotype: dentinogenesis
The process whose specific outcome is the formation of dentin, the mineralized tissue that constitutes the major bulk of teeth. Dentin may be one of three types: primary dentin, secondary dentin, and tertiary dentin.
Identifier: GO:0097187
Synonyms: dentin development; dentine development
Parent terms: is a odontogenesis of dentin-containing tooth; is a anatomical structure formation involved in morphogenesis
